Set: smox
Organism: Homo sapiens
Source: Harmonizome dataset GeneRIF Biological Term Annotations
Set type: biological term
Association: gene-biological term associations from literature-supported statements describing functions of genes
Measurement: association by literature curation
spermine oxidase. Polyamines are ubiquitous polycationic alkylamines which include spermine, spermidine, putrescine, and agmatine. These molecules participate in a broad range of cellular functions which include cell cycle modulation, scavenging reactive oxygen species, and the control of gene expression. These molecules also play important roles in neurotransmission through their regulation of cell-surface receptor activity, involvement in intracellular signalling pathways, and their putative roles as neurotransmitters. This gene encodes an FAD-containing enzyme that catalyzes the oxidation of spermine to spermadine and secondarily produces hydrogen peroxide. Multiple transcript variants encoding different isoenzymes have been identified for this gene, some of which have failed to demonstrate significant oxidase activity on natural polyamine substrates. The characterized isoenzymes have distinctive biochemical characteristics and substrate specificities, suggesting the existence of additional levels of complexity in polyamine catabolism. [provided by RefSeq, Jul 2012] (NCBI Entrez Gene Database, 54498)

Genes (7):
- SAT1 (spermidine/spermine N1-acetyltransferase 1)
- TBC1D25 (TBC1 domain family member 25)
- SMS (spermine synthase)
- MYCN (MYCN proto-oncogene, bHLH transcription factor)
- ERBB2 (erb-b2 receptor tyrosine kinase 2)
- EGFR (epidermal growth factor receptor)
- SMOX (spermine oxidase)
